Brevibacterium sterolicum: curated Gene Ontology annotations
Source: UniProt-GOA
Evidence codes: EXP inferred from experiment

extracellular region (cellular component, GO:0005576)
- choB (Cholesterol oxidase): located in, EXP PMID:1879703
